# IRX6 (iroquois homeobox 6)

Organism: Homo sapiens
Source: ChEA3 tissue library, liver
Content: genes co-expressed with the factor in samples of this tissue

Co-expressed genes (300):
GPR50, RP11-811O14.1, RP11-366M4.8, EDC3, RP11-644F5.15, ERICH4, DPEP1, LIPM, GPR15LG, FXYD2, CDH16, NRN1, ONECUT1, NEUROG3, GUCA1C, CSTP1, PALM, LINC03040, CBLN2, HSD3B2, FAM131C, RP1-169I5.4, ANO3, RAB42, ANPEP,
MACROD2, FABP3, LGALS2, NTSR2, MMP11, SSTR3, SLC13A2, CFTR, ADRA2A, SLC6A20, USH1G, GRP, TRAV33, PAQR8, AC073869.2, RP11-178C3.7, RP11-5P18.10, IGKV2D-10, AVPR1B, DBX2, SMIM24, DHDH, TBC1D3P1, DNM1, RASGEF1A,
GAL3ST1, AVP, MRPS16P1, TMEM198, CDHR1, SLC34A3, AQP1, HNF1A, ENTPD2, VWA7, SLC5A1, HSD11B2, RP11-158N24.1, CTD-2233C11.3, MYO7B, SCTR, TNFSF13, MYOM3, KCNH6, HLFP1, RP4-560B9.4, EPYC, GJB6, TMEM141, EN1,
CLMB, ALDOC, AC009480.4, RP11-237P21.1, CCL28, CAPN6, FGF1, CCDC140, TCN2, OR10Q1, UPK3A, RP11-478H13.4, PLXDC1, NAA35, KCNJ4, HKDC1, ECM1P1, BCAR1P2, SLC51B, RP4-639J15.2, HOXD8, AC007560.1, INTS6P1, IL22RA1, AGTR2,
CDKL2, SLC6A8, SULF1, CST5, BAIAP2L2, DCX, CEBPA, SEL1L3, DCDC2, FAM90A9, C2CD4C, TMEM132A, VN1R35P, ANXA13, GPR153, REC8, ST6GALNAC4, NKX1-2, UNC93B3, WFDC5, HOXD9, CIDEC, RERG, ACO2, COL10A1,
RP11-340M11.1, TNFAIP2, CEACAM7, CGREF1, ST18, DUSP26, KBTBD11, HOXD11, CES2, SHISAL2B, EDAR, MYF6, CHIC1, PRSS33, AC007192.4, ATP8A2, AC021016.7, RPL12P48, ITPK1, POSTN, CCR9, NAALADL1, TACC1, OR10W1, RP11-323I14__A.1,
NKX3-2, GABBR1, DMBX1, CORO2A, NYX, LHB, RBCK1, RBP2, RP11-589F4.2, RPS4X, GPD1L, EIF4A2P5, ALDH3B1, PIGZ, TMIGD1, KIF12, RP11-475C16.1, SLC10A2, LPAR3, RPL23P10, ADCY5, SLC26A3, CCDC40, BICC1, ARHGEF16,
RRAD, TTC39A, CLDN3, RASL11A, ZIC4, ABCA3, HMSD, SYN3, CYBA, MARVELD3, ZNF444P1, IL17F, RPS2P5, RP11-489C13.1, RP11-364P2.2, TMC4, LRIT2, CRACD, FAM90A15, NDUFB11P1, OR4C1P, SLC25A6, RNF157, HHLA2, RPL12P41,
MAPK3, ATP5PBP4, KCNK5, SLC25A23, DLG3, PAX3, MISP, VSTM2L, IGHA1, RP1-101G11.2, CTXN2, OGT, COLGALT2, RP11-479A21.1, TTLL6, EHF, MXRA5, USP17L13, PDGFD, RPS15P9, BNIP3P30, MTND5P29, GAL, TMEM253, MXD4,
AC027612.4, VIL1, PITPNA, CNGA2, THBS2, RP13-346H10.2, RP11-293I14.2, ZNF618, APPL2, AJM1, RASGRF1, G6PC3, OR12D1, HAGHL, TAL2, THRA, TMEM61, IL21, FBXO17, MPI, ABLIM1, TLX3, ANXA4, CYS1, ZNF676,
RIMKLB, RP11-803B1.2, CX3CL1, WNT10A, DBNDD1, MLLT11, SACK1E, KBTBD13, PIP5K1P2, NOS2P1, MGAT4B, NCSTN, UBALD2, OPTC, RP11-478B9.3, NWD2, MAB21L4, MTND2P17, OR4A47, RP11-757F18.3, RP11-296A16.1, ANTXR1, SRC, DHRS11, USH1C,
TMEM184A, RAB40C, CHMP3, DDR1, STK32C, CTD-2336O2.2, DAB2IP, SLC51A, GAS2L2, TBC1D16, RNASET2, OR2T33, ZNHIT1P1, FNDC10, TRH, PRUNE2, LRRC19, B3GNT4, VN2R9P, MGAT3, NIPSNAP1, PNPLA1, CLCN2, ARL2, SDCBP2
